Organism: Nakaseomyces glabratus CBS 138
Source: Gene Ontology annotations
Aspect: biological process
Evidence codes: IEA electronic annotation

Genes annotated directly (1):
- CAGL0B02035g: acts upstream of or within, IEA

Further genes annotated to more specific terms (11):
- CAGL0H00891g
- CAGL0L08338g
- CAGL0F07491g
- CAGL0H10516g
- CAGL0L07788g
- CAGL0G10065g
- CAGL0G09735g
- CAGL0I09064g
- CAP2 (F-actin-capping protein subunit beta)
- CAGL0K02783g
- COF1 (cofilin)

GO term: actomyosin contractile ring organization
A process which results in the assembly, arrangement of constituent parts, or disassembly of an actomyosin contractile ring.
Identifier: GO:0044837
Synonyms: cytokinesis, actomyosin contractile ring organization
Parent terms: is a cell cycle process; is a cortical actin cytoskeleton organization; is a actomyosin structure organization; part of cytoskeleton-dependent cytokinesis
Child terms with annotated genes: actomyosin contractile ring assembly (7); actomyosin contractile ring contraction (5); actomyosin contractile ring maturation (1)
